Transcription factor: E4F1 (E4F transcription factor 1)
Species: Homo sapiens
Database: DoRothEA, low-confidence levels D and E
Confidence scale: A (highest, curated) to E (lowest, predicted from motifs or co-expression)

Confidence E, negative mode of regulation (1):
- CCNA2 (cyclin A2)

Confidence E, positive mode of regulation (811):
ARFIP2, DNPEP, INTS1, AKT2, DMAP1, PAK4, EWSR1, RPUSD1, COG7, L3MBTL1, TRIM3, CCDC57, CENPT, MAPKAPK5, SLC12A9, CLCN7, OSBPL5, RNPS1, NOXA1, C8orf58, TMEM222, WDR24, ZNF875, MMS19, IQGAP1,
TRMT2A, GNB1L, TAFAZZIN, SURF6, CAD, TP53I13, PPP1R35, CCDC12, LETM1, MICALL2, CTDSP1, NISCH, TSSC4, ECI1, NPDC1, ARHGEF19, ZNF579, AKAP17A, SYCE1L, LMF2, APBA3, DNAJC17, CD2BP2, ZCCHC8, NUDT16L1,
NAA10, NSUN5, ALDH16A1, NPHP4, FBRSL1, PCNX3, BAP1, FBXW5, SSBP4, PCED1A, ASB6, ZMYND19, ZNF316, SPSB3, DDX41, UBAP1L, ADAM9, SDR39U1, SFI1, RHBDD3, AKAP8, U2AF2, ELP4, KMT5A, LIME1,
ATG4B, MCRIP1, GORASP1, SPPL2B, LSM7, ZFYVE27, LIN7B, WDR97, TAOK2, NAA60, LRCH4, FBXL8, BABAM1, PPFIA3, PPP5C, ATAT1, YAP1, EMC9, TMEM234, ZNF513, POLG, OGFR, ARHGAP39, FAM234A, CCNL2,
SART1, MAGIX, NELFB, WDR90, SFSWAP, FHIP2B, LRSAM1, GFER, CRTC1, ZSCAN9, DDX56, CROCC, TRAPPC12, METTL3, MED22, RPS6KB2, TRIM28, MOK, LCAT, ULK3, NPEPL1, MIER2, PPP1R37, COX19, MEF2B,
ZNF500, DECR2, UBE2J2, POMT2, MYBBP1A, ACAD8, C19orf25, DXO, KRABD3, ZNF142, KCTD13, TMEM161A, EGLN2, STK11IP, CCR10, ABHD11, HCN3, RNF166, CEP131, KCNAB3, NOC4L, PPAN, TATDN2, SUPT5H, ESS2,
RANBP1, RSAD1, CCDC22, MYPOP, VPS16, PGAP3, SHARPIN, SDF4, MTG2, ZNF783, SCLY, PRR3, RABGGTA, CACTIN, CHKB, PIAS3, ZSWIM8, CSNK1G2, OSBPL7, CDC37, PTOV1, SFXN5, VPS28, TOR2A, B3GAT3,
GUK1, ABHD17A, MBD6, C3orf62, SETD1A, HMGXB3, KIF22, ZBTB17, SELENOH, SUGP1, COMMD4, CTBP1, PRMT7, UNK, ZNF692, NDOR1, MUTYH, AGER, DHX30, P2RY11, PIDD1, TMUB2, TEDC1, FHIP1B, PRPF31,
CCDC24, WIZ, ENKD1, IDUA, ANKRD54, DNASE1L2, EIF2B4, CDK5RAP1, CCAR2, VPS33B, RBM42, REXO1, BICRA, ACAP3, UCP3, TRIM11, BRF1, HDAC6, UCKL1, THAP7, NT5C, PAXX, MAPKBP1, SCAP, TBCD,
EXD3, TENT4A, PRKRIP1, ACTR5, ZNF276, KAT8, RPL18, ZNF598, TMEM175, ZNF205, DDX51, RABEP2, GRIPAP1, CAMTA2, COMMD5, ZNHIT1, MED25, ZC3H3, SH3GL1, RNF215, EVI5L, MTHFSD, USP21, CNOT3, FCSK,
SPRN, FAAP20, ANKS3, CLK3, TUBGCP2, YDJC, NR2F6, XAB2, B4GALT7, FAM3A, AARS2, SYVN1, BUD23, SMARCD1, RANBP3, SRRT, RCE1, DDX39B, SAFB, SF3A2, LRRC14, ZNF414, CAB39, HIP1R, DUS3L,
FZR1, SLC66A2, ARRDC1, ASCC2, SDHAF1, RFNG, EDF1, RHBDL1, UBALD1, ANTKMT, GAK, DPM2, REPIN1, CCDC137, HINFP, GPHRA, CHMP4A, MCRS1, SCAF1, POMT1, C6orf136, BBS5, PHKG2, NAT9, PLEKHJ1,
CDK11A, TESK1, DPH1, C1orf35, ABCD4, MLLT1, UPF1, SBF1, C1orf174, CCDC116, ATXN7L2, POFUT2, EGFL7, MRPL28, SLX4, LZTR1, MIGA2, DHRS11, ATXN7L3, GLI4, MAP2K7, KLC1, ATG2A, TIMM44, DGCR8,
VCPKMT, PMPCA, BANP, ATG4D, HGS, MSTO1, RASSF7, GTPBP3, INO80B, ADCK5, ZC3H18, HAUS7, NDUFV1, COQ4, AP3D1, GPAA1, TAF10, FBXL17, SPATA20, METTL17, SZT2, FBXL19, CDK11B, PABPN1, PNKP,
GMEB2, NUP85, DALRD3, GRK2, INAFM1, TMEM86B, TRMT1, SIRT6, CPSF4, SGSM3, CAPS, DOCK6, POLR1C, MAP3K10, LIN37, SGTA, COASY, YJU2B, DCAF15, MYL5, CIAO3, DOT1L, ASPSCR1, CLCN2, DRG2,
WASHC1, TRMT61A, KIFC3, DCAF4, POLRMT, ATXN2L, IDH3B, GGA3, RAB40C, MRPL38, MROH1, ARVCF, DYNC1I2, L3MBTL2, WRAP73, KMT5C, C1orf159, FBXL6, CCNO, BORCS8, PPT2-EGFL8, MRPL55, CTU2, OTUD5, SPNS1,
MBD3, CLUH, MRPS26, IKBKG, LEMD2, NDUFS8, URM1, ILKAP, INPP5E, ACD, CRTC2, WDR18, C8G, MAEA, TBC1D10B, SAFB2, MYH3, PLEC, DGKQ, POMGNT1, ATAD3B, TNPO2, KIFC2, SYTL1, BRD9,
PTPN23, STRN4, SIVA1, GBA2, CRAMP1, NELFCD, HMG20B, NDST2, CYTH2, MZF1, PSMG3, ZNF865, PIGQ, JAK1, ABCB8, POLR2H, EDC4, NADSYN1, SYMPK, ZNF133, NME3, ZNF787, NOP2, RBCK1, MAP3K11,
DPP7, MSANTD2, ENGASE, RABL6, SLC25A39, RNF25, TFEB, GHRL, C8orf76, DDX49, PGP, ENTPD6, CDK9, NPRL2, FAM193B, EHMT1, QTRT1, POLR1H, NUDT22, TRPM4, TPRA1, TCF25, HSF1, TYK2, TMEM134,
ZDHHC8, PTBP1, GIGYF1, TRABD, PIP4P1, C2CD2L, ZNF335, ARL6IP4, CPSF1, ZNF282, OXLD1, GPHRB, CCDC17, TSC2, NEURL4, TSC22D4, AKAP8L, MAPK8IP3, TARBP2, AP5Z1, CENATAC, MED9, CSNK2B, TSEN54, EP400P1,
HID1, SPOUT1, HYAL1, EME2, TIMM17B, CHTF18, BOP1, POLM, USP20, CFAP119, CXXC1, FBXL15, TOP3A, CAPN10, KRTCAP2, NAXD, VPS9D1, RAB4B, PRR22, NELFA, CDAN1, ZGPAT, FASTKD4, DRC4, RBM10,
ANKRD13D, RHBDF1, ZMIZ2, PTGES2, NCKAP5L, LAPTM4A, PPIL2, COPS7B, ABCF3, PDCD6, KLHDC4, METTL26, EIF2B5, ABHD16A, PAM16, HRAS, RAD9A, DAZAP1, COQ8B, ZNF446, PPP1R12C, CLASRP, SLC66A1, FAM89B, GPSM1,
TMEM138, TMEM201, ISY1, MATCAP1, CABIN1, TMEM129, NCLN, TONSL, NUBP2, XRCC3, SMPD4, ACSF3, PFKL, RRP1, GTPBP6, LRFN4, EPN1, FBRS, TRAPPC14, TMEM259, PISD, STK11, CCDC61, P3H1, BRICD5,
TAF1C, DVL1, HDAC10, GATD1, POLE, ATP13A1, CCHCR1, MIIP, HAGHL, MCRIP2, MXD3, FLII, TTC31, RELL2, AGAP6, TBC1D10A, SH2B1, ZNF764, MIB2, TRMU, TJAP1, ABCC10, PRKD2, GGA1, RING1,
DGAT1, MBD1, SLC39A13, NOSIP, TPGS1, DVL2, MED15, DUS1L, ARL16, TUT1, EML3, LRP5L, SAP30BP, TUBGCP6, MED24, FLYWCH2, ZNF202, CUL9, PICK1, GDI1, NEIL1, E2F4, SLC75A1, ARF5, SLC35H1,
SLC25A28, PIN1, CNPY2, AGAP3, PYCR2, SNAPC4, KLHL17, ARMC5, CCDC9, PUSL1, PPP6R2, MRPL4, CAPN15, SARS2, ARHGEF1, TFPT, MUS81, ARFGAP1, HDHD5, FLAD1, SPG7, CCDC157, HARS2, PRPF3, TEPSIN,
STK25, PHRF1, TMEM120B, CNTROB, CARD19, STX10, MEN1, SSH3, CCER2, URGCP, BRAT1, PPP1R16A, BCS1L, C11orf98, ZFAND2B, NPIPB4, ALKBH6, EXOSC10, MTA1, TXNRD2, FPGS, CHFR, INTS11, NCAPH2, SGSM2,
CARS2, SH3GLB2, GTF2H4, PANK4, FASTK, PMF1, FHOD1, ADAM15, MAN1B1, ZNF707, USF1, NBEAL2, ARFRP1, GTF3C5, REX1BD, CFAP410, KRI1, SLC52A2, CIC, DGKZ, DDX39A, TRPT1, SKIC2, ANAPC2, SIRT7,
MVD, WDR13, TMEM256-PLSCR3, TOE1, PNN, ZNF26, NOC2L, MAN2C1, AARSD1, TNK2, SPATA33, CHMP1A, RPP21, WRAP53, WDR83, KCNK7, HARS1, GPN2, PTCD1, STXBP2, ZNF212, AGAP4, EDC3, LTO1, TCOF1,
SLC27A5, TRIM41, NPIPB3, WHR1, RPS6KA4, BAIAP2L2, AXIN1, FBXW9, OTUB1, AP2A2, NDUFA13, EXOSC2, MAP2K2, DIS3L2, CDK10, U2AF1L4, FCHSD1, EXOC3, DPH7, CFAP298, SGSH, AUP1, SCRIB, PACS2, CLK2,
CEP164, THOP1, TBL3, GPS2, TRAPPC6A, UBE2O, HDHD3, LAMP2, CC2D1A, VPS4A, OGFOD3, RAB6A, BCL2L12, TCF3, HSF4, STARD3, ZFTRAF1, KMT2B, GPS1, PELP1, CHERP, FAAP100, SCNM1, INTS15, CAPZA2,
GPC2, RHOT2, PSMG4, TAF6L, LENG8, HAUS5, FBXL12, TELO2, DPP9, LYPLA2, IQCC, AKT1, LRWD1, MOGS, NOL12, ZXDC, CC2D1B, SETD4, NDUFA11, CRYGS, ZBTB48, SNRNP70, SCAMP4, SLC26A6, ZNF653,
GIT1, ENTR1, FBXO46, C1QTNF12, UGP2, PRR14, IGHMBP2, SURF2, RNF31, PKD1, RNF126
